# M15.35 Neutrophils

Organism: Homo sapiens
Source: BloodGen3 blood transcription modules
Method: co-expression across 16 blood transcriptome conditions

Genes (33):
- ADGRE5 (adhesion G protein-coupled receptor E5)
- AIF1 (allograft inflammatory factor 1)
- ARHGDIB (Rho GDP dissociation inhibitor beta)
- ARPC5 (actin related protein 2/3 complex subunit 5)
- CAP1 (cyclase associated actin cytoskeleton regulatory protein 1)
- FGD3 (FYVE, RhoGEF and PH domain containing 3)
- GMFG (glia maturation factor gamma)
- HLA-A (major histocompatibility complex, class I, A)
- HLA-B (major histocompatibility complex, class I, B)
- HLA-E (major histocompatibility complex, class I, E)
- IRF1 (interferon regulatory factor 1)
- ITGB2 (integrin subunit beta 2)
- KPNB1 (karyopherin subunit beta 1)
- LAPTM5 (lysosomal protein transmembrane 5)
- LCP1 (lymphocyte cytosolic protein 1)
- MCL1 (MCL1 apoptosis regulator, BCL2 family member)
- MSN (moesin)
- MYH9 (myosin heavy chain 9)
- NFKBIA (NFKB inhibitor alpha)
- PPT1 (palmitoyl-protein thioesterase 1)
- PRKCB (protein kinase C beta)
- PRR13 (proline rich 13)
- PRXL2A (peroxiredoxin like 2A)
- PSAP (prosaposin)
- PTP4A2 (protein tyrosine phosphatase 4A2)
- RAC2 (Rac family small GTPase 2)
- RHOG (ras homolog family member G)
- STK4 (serine/threonine kinase 4)
- TMBIM6 (transmembrane BAX inhibitor motif containing 6)
- TUBA1A (tubulin alpha 1a)
- TXNIP (thioredoxin interacting protein)
- VIM (vimentin)
- XPNPEP3 (X-prolyl aminopeptidase 3)

Module aggregate: A33
